Structure: foregut-midgut junction dorsal mesentery
Species: Mus musculus
Database: Alliance of Genome Resources curated wild-type expression
Identifier: EMAPA:16366
Parent terms: part of foregut-midgut junction mesentery
Aspect: anatomical structure

Genes expressed here (1):
- Cyp26a1 (cytochrome P450, family 26, subfamily a, polypeptide 1): (TS20, RNA in situ) PMID:10354487
